Gene list: radial glial cell differentiation
Species: Homo sapiens
Database: Harmonizome dataset GO Biological Process Annotations 2015
Description: The process in which neuroepithelial cells of the neural tube give rise to radial glial cells, specialized bipotential progenitors cells of the brain. Differentiation includes the processes involved in commitment of a cell to a specific fate. (Gene Ontology, GO_0060019)
Link: http://amigo.geneontology.org/amigo/term/GO:0060019
Set type: biological process

Genes (7):
- FGF10 (fibroblast growth factor 10)
- GLI3 (GLI family zinc finger 3)
- HES1 (hes family bHLH transcription factor 1)
- HES5 (hes family bHLH transcription factor 5)
- LEF1 (lymphoid enhancer binding factor 1)
- LRP6 (LDL receptor related protein 6)
- STAT3 (signal transducer and activator of transcription 3)
